Organism: Homo sapiens
Source: Harmonizome dataset GO Biological Process Annotations 2023
Set type: biological process
Association: gene-biological process associations from curated gene annotations
Measurement: association by literature curation

Genes (8):
- ALOX5 (arachidonate 5-lipoxygenase)
- CADM4 (cell adhesion molecule 4)
- IL10 (interleukin 10)
- PLAU (plasminogen activator, urokinase)
- SRSF6 (serine and arginine rich splicing factor 6)
- STK24 (serine/threonine kinase 24)
- TNFRSF12A (TNF receptor superfamily member 12A)
- VIL1 (villin 1)

Set: regulation of response to wounding
Any process that modulates the frequency, rate or extent of response to wounding. (Gene Ontology, GO_1903034)
Link: http://amigo.geneontology.org/amigo/term/GO_1903034
